microRNA set: negative regulation of protein serine/threonine kinase activity (GO:0071901)
Species: Homo sapiens
Database: miEAA, GO Annotations indirect mature

microRNAs (340):
hsa-let-7b-5p, hsa-miR-1-3p, hsa-miR-100-5p, hsa-miR-105-5p, hsa-miR-106a-5p, hsa-miR-106b-5p, hsa-miR-10b-5p, hsa-miR-1178-5p, hsa-miR-1182, hsa-miR-1225-3p, hsa-miR-1229-5p, hsa-miR-1233-3p, hsa-miR-1233-5p, hsa-miR-124-3p, hsa-miR-1251-3p, hsa-miR-1252-3p, hsa-miR-1258, hsa-miR-125a-5p, hsa-miR-125b-5p, hsa-miR-126-3p, hsa-miR-1277-5p, hsa-miR-1293, hsa-miR-1304-5p, hsa-miR-1305, hsa-miR-130b-3p,
hsa-miR-130b-5p, hsa-miR-132-3p, hsa-miR-133b, hsa-miR-135b-3p, hsa-miR-138-5p, hsa-miR-141-3p, hsa-miR-143-3p, hsa-miR-146a-3p, hsa-miR-148b-3p, hsa-miR-149-3p, hsa-miR-149-5p, hsa-miR-1537-5p, hsa-miR-155-5p, hsa-miR-17-3p, hsa-miR-17-5p, hsa-miR-181a-5p, hsa-miR-1825, hsa-miR-183-5p, hsa-miR-184, hsa-miR-185-3p, hsa-miR-185-5p, hsa-miR-186-3p, hsa-miR-188-5p, hsa-miR-18a-3p, hsa-miR-1908-5p,
hsa-miR-190a-3p, hsa-miR-1915-3p, hsa-miR-192-3p, hsa-miR-192-5p, hsa-miR-193b-3p, hsa-miR-193b-5p, hsa-miR-196b-5p, hsa-miR-197-5p, hsa-miR-199a-3p, hsa-miR-199a-5p, hsa-miR-199b-5p, hsa-miR-19a-3p, hsa-miR-202-3p, hsa-miR-203a-3p, hsa-miR-206, hsa-miR-20a-5p, hsa-miR-20b-5p, hsa-miR-21-5p, hsa-miR-212-3p, hsa-miR-215-5p, hsa-miR-218-5p, hsa-miR-22-3p, hsa-miR-221-3p, hsa-miR-221-5p, hsa-miR-2276-5p,
hsa-miR-23a-3p, hsa-miR-23b-3p, hsa-miR-2467-5p, hsa-miR-26a-5p, hsa-miR-26b-5p, hsa-miR-27a-5p, hsa-miR-298, hsa-miR-29a-3p, hsa-miR-29b-3p, hsa-miR-29c-3p, hsa-miR-302a-3p, hsa-miR-302b-3p, hsa-miR-302c-3p, hsa-miR-302d-3p, hsa-miR-30a-5p, hsa-miR-3124-3p, hsa-miR-3132, hsa-miR-3135a, hsa-miR-3135b, hsa-miR-3144-5p, hsa-miR-3148, hsa-miR-3150b-3p, hsa-miR-3152-3p, hsa-miR-3161, hsa-miR-3173-3p,
hsa-miR-3184-5p, hsa-miR-3188, hsa-miR-3191-3p, hsa-miR-3191-5p, hsa-miR-3194-3p, hsa-miR-32-5p, hsa-miR-326, hsa-miR-330-5p, hsa-miR-331-5p, hsa-miR-335-5p, hsa-miR-338-3p, hsa-miR-340-5p, hsa-miR-342-3p, hsa-miR-34a-5p, hsa-miR-3606-3p, hsa-miR-3613-3p, hsa-miR-3614-5p, hsa-miR-3621, hsa-miR-3622a-5p, hsa-miR-3622b-5p, hsa-miR-363-5p, hsa-miR-3646, hsa-miR-3652, hsa-miR-365a-3p, hsa-miR-365b-3p,
hsa-miR-370-3p, hsa-miR-374a-5p, hsa-miR-374b-5p, hsa-miR-375-3p, hsa-miR-378a-3p, hsa-miR-378b, hsa-miR-378c, hsa-miR-378d, hsa-miR-378e, hsa-miR-378f, hsa-miR-378h, hsa-miR-378i, hsa-miR-382-3p, hsa-miR-3907, hsa-miR-3909, hsa-miR-3922-5p, hsa-miR-3924, hsa-miR-3975, hsa-miR-3978, hsa-miR-409-3p, hsa-miR-410-3p, hsa-miR-422a, hsa-miR-423-5p, hsa-miR-4257, hsa-miR-4261,
hsa-miR-4282, hsa-miR-4300, hsa-miR-4318, hsa-miR-4325, hsa-miR-4418, hsa-miR-4423-3p, hsa-miR-4430, hsa-miR-4469, hsa-miR-4483, hsa-miR-4492, hsa-miR-4498, hsa-miR-4508, hsa-miR-450b-3p, hsa-miR-450b-5p, hsa-miR-4511, hsa-miR-451a, hsa-miR-455-3p, hsa-miR-4638-3p, hsa-miR-4651, hsa-miR-4652-5p, hsa-miR-4667-5p, hsa-miR-4668-3p, hsa-miR-4678, hsa-miR-4683, hsa-miR-4689,
hsa-miR-4693-5p, hsa-miR-4695-5p, hsa-miR-4699-3p, hsa-miR-4700-5p, hsa-miR-4718, hsa-miR-4720-5p, hsa-miR-4723-5p, hsa-miR-4742-3p, hsa-miR-4753-3p, hsa-miR-4753-5p, hsa-miR-4757-3p, hsa-miR-4766-5p, hsa-miR-4768-5p, hsa-miR-4775, hsa-miR-4779, hsa-miR-4781-5p, hsa-miR-4784, hsa-miR-4799-3p, hsa-miR-484, hsa-miR-485-5p, hsa-miR-494-3p, hsa-miR-495-3p, hsa-miR-496, hsa-miR-4999-5p, hsa-miR-5000-5p,
hsa-miR-5001-5p, hsa-miR-5008-5p, hsa-miR-500a-5p, hsa-miR-501-5p, hsa-miR-5011-5p, hsa-miR-504-5p, hsa-miR-507, hsa-miR-5089-5p, hsa-miR-509-3-5p, hsa-miR-509-5p, hsa-miR-5092, hsa-miR-512-3p, hsa-miR-513a-3p, hsa-miR-513c-3p, hsa-miR-514a-3p, hsa-miR-514b-3p, hsa-miR-518a-5p, hsa-miR-518c-5p, hsa-miR-519a-3p, hsa-miR-519b-3p, hsa-miR-519c-3p, hsa-miR-519d-3p, hsa-miR-526b-3p, hsa-miR-527, hsa-miR-542-3p,
hsa-miR-548av-3p, hsa-miR-548aw, hsa-miR-548b-3p, hsa-miR-548g-3p, hsa-miR-557, hsa-miR-5571-5p, hsa-miR-5582-5p, hsa-miR-5588-5p, hsa-miR-5591-5p, hsa-miR-561-5p, hsa-miR-5681b, hsa-miR-5688, hsa-miR-5691, hsa-miR-5693, hsa-miR-5698, hsa-miR-5699-5p, hsa-miR-5701, hsa-miR-580-5p, hsa-miR-583, hsa-miR-590-3p, hsa-miR-590-5p, hsa-miR-599, hsa-miR-607, hsa-miR-608, hsa-miR-6090,
hsa-miR-6124, hsa-miR-615-3p, hsa-miR-625-3p, hsa-miR-628-3p, hsa-miR-637, hsa-miR-642a-5p, hsa-miR-6499-3p, hsa-miR-6503-3p, hsa-miR-6513-5p, hsa-miR-6515-3p, hsa-miR-654-3p, hsa-miR-663a, hsa-miR-6726-5p, hsa-miR-6728-5p, hsa-miR-6732-5p, hsa-miR-6745, hsa-miR-6748-5p, hsa-miR-6749-3p, hsa-miR-675-5p, hsa-miR-6752-5p, hsa-miR-6756-5p, hsa-miR-676-5p, hsa-miR-6764-3p, hsa-miR-6764-5p, hsa-miR-6765-5p,
hsa-miR-6766-5p, hsa-miR-6769a-3p, hsa-miR-6769a-5p, hsa-miR-6769b-5p, hsa-miR-6778-5p, hsa-miR-6787-5p, hsa-miR-6802-5p, hsa-miR-6805-3p, hsa-miR-6807-5p, hsa-miR-6810-5p, hsa-miR-6815-5p, hsa-miR-6817-3p, hsa-miR-6822-3p, hsa-miR-6824-3p, hsa-miR-6825-5p, hsa-miR-6827-5p, hsa-miR-6833-3p, hsa-miR-6842-5p, hsa-miR-6844, hsa-miR-6847-5p, hsa-miR-6852-3p, hsa-miR-6865-5p, hsa-miR-6866-3p, hsa-miR-6868-5p, hsa-miR-6870-5p,
hsa-miR-6873-3p, hsa-miR-6884-5p, hsa-miR-6888-5p, hsa-miR-6891-5p, hsa-miR-6892-3p, hsa-miR-6894-5p, hsa-miR-7-5p, hsa-miR-708-5p, hsa-miR-7106-5p, hsa-miR-7110-3p, hsa-miR-7110-5p, hsa-miR-7111-5p, hsa-miR-7154-3p, hsa-miR-7155-5p, hsa-miR-7158-5p, hsa-miR-744-5p, hsa-miR-759, hsa-miR-760, hsa-miR-762, hsa-miR-765, hsa-miR-766-5p, hsa-miR-769-3p, hsa-miR-7854-3p, hsa-miR-8057, hsa-miR-8064,
hsa-miR-8065, hsa-miR-8073, hsa-miR-8089, hsa-miR-8485, hsa-miR-874-5p, hsa-miR-875-3p, hsa-miR-877-3p, hsa-miR-892a, hsa-miR-920, hsa-miR-92a-3p, hsa-miR-92b-3p, hsa-miR-93-5p, hsa-miR-940, hsa-miR-95-5p, hsa-miR-99a-5p
